Cell type: schwann cell, peripheral nervous system
Species: Homo sapiens
Database: Human Reference Atlas ASCT+B tables
Located in: ganglion
Organ: peripheral nervous system
References: Johnson (2001) http://dx.doi.org/10.1097/00007632-200112010-00007, Bianchini (1992) https://doi.org/10.1016/0006-8993(92)90583-U; http://dx.doi.org/10.1097/00007632-200112010-00007 , https://doi.org/10.1016/0006-8993(92)90583-U; Clark (1985) PMID: 2413766 PMCID: PMC1888031, Alan Pestronk (2023) https://doi.org/10.1111/nan.12898; PMID: 2413766 PMCID: PMC1888031, https://doi.org/10.1111/nan.12898; Kin (2017) https://doi.org/10.1016/j.stemcr.2017.04.011

Gene markers (3):
- MBP (myelin basic protein)
- MPZ (myelin protein zero)
- SOX10 (SRY-box transcription factor 10)

Protein markers (2):
GFAP MBP
